# hsp90ab1

Organism: Homo sapiens
Source: Harmonizome dataset GeneRIF Biological Term Annotations
Set type: biological term
Association: gene-biological term associations from literature-supported statements describing functions of genes
Measurement: association by literature curation

heat shock protein 90kDa alpha (cytosolic), class B member 1. This gene encodes a member of the heat shock protein 90 family; these proteins are involved in signal transduction, protein folding and degradation and morphological evolution. This gene encodes the constitutive form of the cytosolic 90 kDa heat-shock protein and is thought to play a role in gastric apoptosis and inflammation. Alternative splicing results in multiple transcript variants. Pseudogenes have been identified on multiple chromosomes. [provided by RefSeq, Dec 2012] (NCBI Entrez Gene Database, 3326)

Genes (4):
HSP90AA1, HSP90AB1, HSP90B1, SMYD2
